positive regulation of activin receptor signaling pathway
Gallus gallus, Gene Ontology annotations

Any process that activates or increases the frequency, rate or extent of the activity of any activin receptor signaling pathway.

Identifier: GO:0032927
Synonyms: positive regulation of activin receptor signalling pathway; up regulation of activin receptor signaling pathway; up-regulation of activin receptor signaling pathway; upregulation of activin receptor signaling pathway
Parent terms: is a regulation of activin receptor signaling pathway; is a positive regulation of transmembrane receptor protein serine/threonine kinase signaling pathway
Regulates: positively regulates activin receptor signaling pathway
Aspect: biological process
Evidence codes: IEA electronic annotation

Genes annotated directly (1):
- ACVR1B (activin A receptor type 1B): involved in, IEA
